autosomal dominant nonsyndromic deafness 71
Danio rerio, Alliance of Genome Resources disease annotations

An autosomal dominant nonsyndromic deafness that has material basis in heterozygous mutation in the DMXL2 gene on chromosome 15q21.

Identifier: DOID:0080267
Synonyms: autosomal dominant deafness 71; DFNA71; HEARING LOSS, AUTOSOMAL DOMINANT 71
Parent terms: is a autosomal dominant nonsyndromic deafness
Evidence codes: IEA electronic annotation

Associated genes (1):
- dmxl2 (Dmx like 2): implicated via orthology, IEA based on DMXL2 (Hsa)
